microRNA: hsa-miR-6741-3p
Species: Homo sapiens
Database: DIANA-TarBase v9

Targets supported by HITS-CLIP (86):
- AACS (acetoacetyl-CoA synthetase)
- ABCA3 (ATP binding cassette subfamily A member 3)
- ACTN4 (actinin alpha 4)
- ADK (adenosine kinase)
- AFG2B (AAA ATPase AFG2B)
- AHSA1 (activator of HSP90 ATPase activity 1)
- AKAP9 (A-kinase anchoring protein 9)
- ASPA (aspartoacylase)
- BAG6 (BAG cochaperone 6)
- BAZ2B (bromodomain adjacent to zinc finger domain 2B)
- CAP1 (cyclase associated actin cytoskeleton regulatory protein 1)
- CCND1 (cyclin D1)
- CDK5RAP2 (CDK5 regulatory subunit associated protein 2)
- CEMIP2 (cell migration inducing hyaluronidase 2)
- CLSTN2 (calsyntenin 2)
- CREBRF (CREB3 regulatory factor)
- DCTN2 (dynactin subunit 2)
- DENND11 (DENN domain containing 11)
- DHX30 (DExH-box helicase 30)
- DMXL2 (Dmx like 2)
- DTNA (dystrobrevin alpha)
- DUSP19 (dual specificity phosphatase 19)
- ENSG00000260914
- ENSG00000285547
- EPHB6 (EPH receptor B6)
- FBH1 (F-box DNA helicase 1)
- FBXO32 (F-box protein 32)
- FGFR1OP2 (FGFR1 oncogene partner 2)
- FLRT1 (fibronectin leucine rich transmembrane protein 1)
- GID8 (GID complex subunit 8 homolog)
- GLS (glutaminase)
- GRHPR (glyoxylate and hydroxypyruvate reductase)
- HDAC8 (histone deacetylase 8)
- HERC3 (HECT and RLD domain containing E3 ubiquitin protein ligase 3)
- KCNH4 (potassium voltage-gated channel subfamily H member 4)
- KCNQ5 (potassium voltage-gated channel subfamily Q member 5)
- KCTD16 (potassium channel tetramerization domain containing 16)
- KDM1A (lysine demethylase 1A)
- KIDINS220 (kinase D interacting substrate 220)
- KIF1C (kinesin family member 1C)
- LCP2 (lymphocyte cytosolic protein 2)
- LRPPRC (leucine rich pentatricopeptide repeat containing)
- LRRC8A (leucine rich repeat containing 8 VRAC subunit A)
- MAGEH1 (MAGE family member H1)
- MARS1 (methionyl-tRNA synthetase 1)
- MKLN1 (muskelin 1)
- MPPED2 (metallophosphoesterase domain containing 2)
- MYH11 (myosin heavy chain 11)
- MYO1C (myosin IC)
- NAP1L1 (nucleosome assembly protein 1 like 1)
- NAV1 (neuron navigator 1)
- OLFM3 (olfactomedin 3)
- PARVA (parvin alpha)
- PCDHB8 (protocadherin beta 8)
- PDGFRA (platelet derived growth factor receptor alpha)
- PHLPP1 (PH domain and leucine rich repeat protein phosphatase 1)
- PKP4 (plakophilin 4)
- PLPP4 (phospholipid phosphatase 4)
- PMVK (phosphomevalonate kinase)
- POU3F3 (POU class 3 homeobox 3)
- RASD1 (ras related dexamethasone induced 1)
- RBM8A (RNA binding motif protein 8A)
- RNF14 (ring finger protein 14)
- SACM1L (SAC1 like phosphatidylinositide phosphatase)
- SDHA (succinate dehydrogenase complex flavoprotein subunit A)
- SETD3 (SET domain containing 3, actin N3(tau)-histidine methyltransferase)
- SLC23A2 (solute carrier family 23 member 2)
- SMARCAD1 (SNF2 related chromatin remodeling ATPase with DExD box 1)
- SMC1A (structural maintenance of chromosomes 1A)
- STAT3 (signal transducer and activator of transcription 3)
- STX1A (syntaxin 1A)
- SYNE1 (spectrin repeat containing nuclear envelope protein 1)
- SYT17 (synaptotagmin 17)
- TAOK1 (TAO kinase 1)
- TMEM259 (transmembrane protein 259)
- TOPORS (TOP1 binding arginine/serine rich protein, E3 ubiquitin ligase)
- TPP1 (tripeptidyl peptidase 1)
- TRAPPC11 (trafficking protein particle complex subunit 11)
- UGCG (UDP-glucose ceramide glucosyltransferase)
- UGGT1 (UDP-glucose glycoprotein glucosyltransferase 1)
- UNC5D (unc-5 netrin receptor D)
- USP5 (ubiquitin specific peptidase 5)
- VPS4A (vacuolar protein sorting 4 homolog A)
- WNT7A (Wnt family member 7A)
- ZFPM1 (zinc finger protein, FOG family member 1)
- ZNF225 (zinc finger protein 225)
